Phenotype: decreased uracil DNA N-glycosylase activity
Species: Schizosaccharomyces pombe
Database: PomBase single-locus phenotype annotations
Description: A molecular function phenotype in which the observed rate of uracil DNA N-glycosylase activity is decreased.
Identifier: FYPO:0004278
Synonyms: reduced uracil DNA N-glycosylase activity
Parent terms: is a decreased catalytic activity; is a abnormal uracil DNA N-glycosylase activity

Genes whose perturbation gives this phenotype (1):
- thp1 (uracil DNA N-glycosylase Thp1): thp1-I289P (amino_acid_mutation, Not assayed or wild type, Enzyme assay data) PMID:18789404; thp1-L157I (amino_acid_mutation, Not assayed or wild type, Enzyme assay data) PMID:18789404; thp1-S163A (amino_acid_mutation, Not assayed or wild type, Enzyme assay data) PMID:18789404; 2 more
